# MP_INCREASED_CIRCULATING_INTERLEUKIN_12B_LEVEL

Organism: Mus musculus
Source: MSigDB 2026.2.Mm, Mammalian Phenotype Ontology

increase in the amount in the blood of the p40 cytokine subunit that is a component of both interleukin-12 and interleukin-23

Members (13):
- Smcr8 (Smith-Magenis syndrome chromosome region, candidate 8 homolog (human))
- Il27 (interleukin 27)
- Slamf6 (SLAM family member 6)
- Smpdl3b (sphingomyelin phosphodiesterase, acid-like 3B)
- Prdx5 (peroxiredoxin 5)
- Siglech (sialic acid binding Ig-like lectin H)
- Nfil3 (nuclear factor, interleukin 3, regulated)
- Asah1 (N-acylsphingosine amidohydrolase 1)
- Stat1 (signal transducer and activator of transcription 1)
- Pip4k2c (phosphatidylinositol-5-phosphate 4-kinase, type II, gamma)
- Wdr41 (WD repeat domain 41)
- Tnfrsf10b (tumor necrosis factor receptor superfamily, member 10b)
- Igtp (interferon gamma induced GTPase)

Exact source: MP:0008647
